Pathway: BIOCARTA_KREB_PATHWAY
Species: Homo sapiens
Database: MSigDB C2, Enrichment Map gene sets

Genes (7):
ACO2, CS, FH, MDH1, OGDH, SDHA, SUCLA2
